Golgi trans cisterna membrane
Bos taurus, Gene Ontology annotations

The lipid bilayer surrounding any of the thin, flattened compartments that form the trans portion of the Golgi complex.

Identifier: GO:1990676
Synonyms: trans-Golgi cisterna membrane
Parent terms: is a Golgi cisterna membrane; part of Golgi trans cisterna
Aspect: cellular component
Evidence codes: IEA electronic annotation

Genes annotated directly (1):
- ST3GAL1 (ST3 beta-galactoside alpha-2,3-sialyltransferase 1): located in, IEA
